Phenotype: Urachus fistula
Species: Homo sapiens
Database: Human Phenotype Ontology gene annotations
Description: Persistence of the urachal canal with drainage of urine from the bladder through the persistent allantois canal to the umbilicus.
Identifier: HP:0100525
Parent terms: is a Abnormality of the urachus

Genes with this phenotype in their diseases (1):
- G6PC3 (glucose-6-phosphatase catalytic subunit 3): autosomal recessive severe congenital neutropenia due to G6PC3 deficiency (OMIM:612541, 1/12)
